Organism: Schizosaccharomyces pombe
Source: Gene Ontology annotations
Aspect: molecular function
Evidence codes: IBA biological aspect of ancestor; IEA electronic annotation; ISS sequence or structural similarity

Genes annotated directly (1):
- lat1 (dihydrolipoamide S-acetyltransferase E2 Lat1): enables, IEA; ISS; IBA

GO term: dihydrolipoyllysine-residue acetyltransferase activity
Catalysis of the reaction: N(6)-[(R)-dihydrolipoyl]-L-lysyl-[protein] + acetyl-CoA = N(6)-[(R)-S(8)-acetyldihydrolipoyl]-L-lysyl-[protein] + CoA.
Identifier: GO:0004742
Synonyms: dihydrolipoamide S-acetyltransferase activity
Parent terms: is a S-acetyltransferase activity; is a catalytic activity, acting on a protein
